Set: Myeloid Progenitor Cell -> GEMM - CFU Surface Expression Markers
Species: Homo sapiens
Database: Enrichr library Elsevier Pathway Collection
Set type: genes taking part in a curated pathway
Resource: http://www.transgene.ru/disease-pathways/

Genes (18):
CD33, CXCR4, CSF1R, CX3CR1, NOTCH1, PTPRC, CSF3, CCR2, CSF2, CSF3R, FLT3, MPO, KIT, FAS, FCGR1A, CD7, CD34, IL3
